AT5G55970
Arabidopsis thaliana, AGRIS AtRegNet

Unconfirmed direct targets, activated, PMID 25265867 (1):
VND7
